Set: TG(20:2n6/15:0/20:5(5Z,8Z,11Z,14Z,17Z))
Species: Homo sapiens
Database: Harmonizome dataset HMDB Metabolites of Enzymes
Link: http://www.hmdb.ca/metabolites/HMDB53286
Set type: metabolite
Association: protein-metabolite associations by manual literature curation
Measurement: association by literature curation

Genes (34):
- APOA1 (apolipoprotein A1)
- APOA4 (apolipoprotein A4)
- APOA5 (apolipoprotein A5)
- APOB (apolipoprotein B)
- APOC3 (apolipoprotein C3)
- APOE (apolipoprotein E)
- CD36 (CD36 molecule (CD36 blood group))
- CEL (carboxyl ester lipase)
- CES1 (carboxylesterase 1)
- CETP (cholesteryl ester transfer protein)
- CPT1A (carnitine palmitoyltransferase 1A)
- CPT1B (carnitine palmitoyltransferase 1B)
- CPT2 (carnitine palmitoyltransferase 2)
- DGAT1 (diacylglycerol O-acyltransferase 1)
- DGAT2 (diacylglycerol O-acyltransferase 2)
- LIPA (lipase A, lysosomal acid type)
- LIPC (lipase C, hepatic type)
- LIPE (lipase E, hormone sensitive type)
- LIPF (lipase F, gastric type)
- LIPG (lipase G, endothelial type)
- LPL (lipoprotein lipase)
- MGLL (monoglyceride lipase)
- MOGAT1 (monoacylglycerol O-acyltransferase 1)
- MOGAT2 (monoacylglycerol O-acyltransferase 2)
- MOGAT3 (monoacylglycerol O-acyltransferase 3)
- MTTP (microsomal triglyceride transfer protein)
- P4HB (prolyl 4-hydroxylase subunit beta)
- PLB1 (phospholipase B1)
- PNLIP (pancreatic lipase)
- PNLIPRP1 (pancreatic lipase related protein 1)
- PNLIPRP2 (pancreatic lipase related protein 2 (gene/pseudogene))
- PNPLA3 (patatin like domain 3, 1-acylglycerol-3-phosphate O-acyltransferase)
- PNPLA4 (patatin like domain 4, phospholipase and triacylglycerol lipase)
- SLC27A1 (solute carrier family 27 member 1)
